Set: Eye Diseases
Species: Homo sapiens
Database: Enrichr library GeDiPNet 2023
Set type: genes associated with a disease
Resource: http://gedipnet.bicnirrh.res.in/

Genes (10):
LRP2, RLBP1, PLK4, SIAH2, LRAT, CSF2, IFNG, RPE65, C1QTNF5, INPP5E
